# PMC5025790 F9

Organism: Homo sapiens
Source: Enrichr library PFOCR Pathways 2023
Set type: genes read from a pathway figure of a published paper
Resource: https://pfocr.wikipathways.org/

Genes (9):
SMAD3 SMAD1 SMAD5 NODAL PECAM1 SMAD2 NANOG SMAD4 DAB2

Study: PMC5025790
